# PMC3208628__F5

Organism: Homo sapiens
Source: Harmonizome dataset PFOCR Pathway Figure Associations 2023
Set type: pathway

Integrated Transcriptome and Binding Sites Analysis Implicates E2F in the Regulation of Self-Renewal in Human Pluripotent Stem Cells (Pathway Figure Optical Character Recognition, )

Genes (45):
YWHAQ PRKCZ SMARCE1 RRAS HELLS CELSR2 RAC1 NANOG CDH3 GNA11 APC HLTF GNAQ FZD3 RHOQ ADSS2 PRKCA SMARCD2 SOX2 WNT2B AKT3 PLCG1 FGF18 GNG4 PRKCI
PCDH10 MAPK3 FGFR2 MAP2K7 FGFR1 MAP3K7 SMARCD1 TLE3 FGF4 LRP6 PCDH19 YWHAE FGF7 MAPK1 PRKCQ FRZB FGFR4 SMAD1 NRF1 MAPK7

Study: PMC3208628
Link: https://pfocr.wikipathways.org/figures/PMC3208628__F5.html
